# POU5F1 (POU class 5 homeobox 1) (part 2 of 5)

Organism: Homo sapiens
Source: TFLink, small- and large-scale evidence

Targets, continued:
CUX2, CUZD1, CWC15, CWC22, CWC25, CWC27, CWF19L1, CWF19L2, CWH43, CX3CL1, CX3CR1, CXADR, CXCL1, CXCL12, CXCL14, CXCL16, CXCL2, CXCL3, CXCL5, CXCL6, CXCR1, CXCR2, CXCR3, CXCR4, CXorf38,
CXorf58, CXXC1, CXXC4, CXXC5, CYB561, CYB561A3, CYB561D1, CYB561D2, CYB5A, CYB5B, CYB5D1, CYB5D2, CYB5R1, CYB5R2, CYB5R3, CYB5R4, CYB5R5, CYBA, CYBB, CYBC1, CYBRD1, CYC1, CYCS, CYFIP1, CYFIP2,
CYGB, CYLD, CYP11A1, CYP11B1, CYP19A1, CYP1A1, CYP1B1, CYP20A1, CYP24A1, CYP26A1, CYP26B1, CYP26C1, CYP27A1, CYP27B1, CYP27C1, CYP2B6, CYP2C18, CYP2C8, CYP2E1, CYP2F1, CYP2J2, CYP2R1, CYP2S1, CYP2U1, CYP2W1,
CYP39A1, CYP3A5, CYP3A7, CYP46A1, CYP4B1, CYP4F22, CYP4V2, CYP4X1, CYP51A1, CYP7B1, CYREN, CYRIA, CYRIB, CYSLTR1, CYSLTR2, CYSRT1, CYSTM1, CYTH1, CYTH2, CYTH3, CYTH4, CYTL1, CYYR1, CZIB, D2HGDH,
DAAM1, DAAM2, DAB1, DAB2, DAB2IP, DACH1, DACH2, DACT1, DACT2, DACT3, DAD1, DAG1, DAGLA, DAGLB, DALRD3, DAND5, DAO, DAOA, DAP, DAP3, DAPK1, DAPK2, DAPK3, DAPL1, DAPP1,
DARS1, DARS2, DAW1, DAXX, DAZAP1, DAZAP2, DAZL, DBF4, DBF4B, DBH, DBI, DBN1, DBNDD1, DBNDD2, DBNL, DBP, DBR1, DBT, DBX1, DBX2, DCAF1, DCAF10, DCAF11, DCAF12, DCAF12L1,
DCAF12L2, DCAF13, DCAF15, DCAF16, DCAF17, DCAF4, DCAF5, DCAF6, DCAF7, DCAF8, DCAF8L1, DCAF8L2, DCAKD, DCBLD1, DCBLD2, DCC, DCDC2, DCDC2C, DCHS1, DCHS2, DCK, DCLK1, DCLK2, DCLK3, DCLRE1A,
DCLRE1B, DCLRE1C, DCN, DCP1A, DCP1B, DCP2, DCPH1, DCPS, DCST2, DCT, DCTD, DCTN1, DCTN2, DCTN3, DCTN4, DCTN5, DCTN6, DCTPP1, DCUN1D1, DCUN1D2, DCUN1D3, DCUN1D4, DCUN1D5, DCX, DCXR,
DDA1, DDAH1, DDAH2, DDB1, DDB2, DDC, DDHD1, DDHD2, DDI2, DDIAS, DDIT3, DDIT4, DDIT4L, DDN, DDOST, DDR1, DDR2, DDRGK1, DDX1, DDX10, DDX11, DDX17, DDX18, DDX19A, DDX19B,
DDX20, DDX21, DDX23, DDX24, DDX25, DDX27, DDX28, DDX31, DDX39A, DDX39B, DDX3X, DDX4, DDX41, DDX42, DDX43, DDX46, DDX47, DDX49, DDX5, DDX50, DDX51, DDX52, DDX53, DDX54, DDX55,
DDX56, DDX59, DDX6, DDX60, DDX60L, DEAF1, DECR1, DECR2, DEDD, DEDD2, DEF6, DEF8, DEFB114, DEFB121, DEFB123, DEFB129, DEFB136, DEGS1, DEGS2, DEK, DELE1, DELEC1, DEMA1, DENND10, DENND11,
DENND1A, DENND1B, DENND1C, DENND2A, DENND2B, DENND2C, DENND2D, DENND3, DENND4A, DENND4B, DENND4C, DENND5A, DENND5B, DENND6A, DENND6B, DENR, DEPDC1, DEPDC1B, DEPDC4, DEPDC5, DEPDC7, DEPP1, DEPTOR, DERA, DERL1,
DERL2, DERL3, DERPC, DES, DESI1, DESI2, DET1, DEUP1, DEXI, DFFA, DFFB, DGAT1, DGAT2, DGCR2, DGCR6L, DGCR8, DGKA, DGKB, DGKD, DGKE, DGKG, DGKH, DGKI, DGKK, DGKQ,
DGKZ, DGLUCY, DGUOK, DHCR24, DHCR7, DHDDS, DHDH, DHFR, DHFR2, DHH, DHODH, DHPS, DHRS1, DHRS11, DHRS12, DHRS13, DHRS3, DHRS4, DHRS4L2, DHRS7, DHRS7B, DHRS7C, DHRS9, DHTKD1, DHX15,
DHX16, DHX29, DHX30, DHX32, DHX33, DHX34, DHX35, DHX36, DHX37, DHX38, DHX40, DHX57, DHX58, DHX8, DHX9, DIABLO, DIAPH1, DIAPH2, DIAPH3, DICER1, DIDO1, DIMT1, DIO1, DIO3, DIP2A,
DIP2B, DIP2C, DIP2C-AS1, DIPK1A, DIPK1B, DIPK1C, DIPK2A, DIRAS1, DIRAS2, DIRAS3, DIS3, DIS3L, DIS3L2, DISC1, DISP1, DISP2, DISP3, DIXDC1, DKC1, DKFZp434P228, DKK1, DKK2, DKK3, DKKL1, DLAT,
DLC1, DLD, DLEC1, DLEU1, DLEU7, DLG1, DLG2, DLG3, DLG4, DLG5, DLGAP1, DLGAP2, DLGAP3, DLGAP4, DLGAP5, DLK1, DLK2, DLL1, DLL3, DLL4, DLST, DLX1, DLX2, DLX3, DLX4,
DLX5, DLX6, DMAC2, DMAC2L, DMAP1, DMBT1, DMBX1, DMC1, DMD, DMGDH, DMKN, DMPK, DMRT1, DMRT2, DMRT3, DMRTA1, DMRTA2, DMRTB1, DMRTC2, DMTF1, DMTN, DMWD, DMXL1, DMXL2, DNA2,
DNAAF1, DNAAF10, DNAAF11, DNAAF19, DNAAF3, DNAAF4, DNAAF5, DNAAF6, DNAAF8, DNAAF9, DNAH1, DNAH10, DNAH11, DNAH12, DNAH14, DNAH17, DNAH2, DNAH3, DNAH5, DNAH6, DNAH7, DNAH8, DNAH9, DNAI1, DNAI2,
DNAI3, DNAI4, DNAI7, DNAJA1, DNAJA2, DNAJA3, DNAJA4, DNAJB1, DNAJB11, DNAJB12, DNAJB13, DNAJB14, DNAJB2, DNAJB4, DNAJB5, DNAJB6, DNAJB8, DNAJB9, DNAJC1, DNAJC10, DNAJC11, DNAJC13, DNAJC14, DNAJC15, DNAJC16,
DNAJC17, DNAJC18, DNAJC19, DNAJC2, DNAJC21, DNAJC22, DNAJC24, DNAJC25, DNAJC25-GNG10, DNAJC27, DNAJC28, DNAJC3, DNAJC30, DNAJC4, DNAJC5, DNAJC5G, DNAJC6, DNAJC7, DNAJC8, DNAJC9, DNAL1, DNAL4, DNALI1, DNASE1, DNASE1L1,
DNASE1L2, DNASE1L3, DNASE2, DNASE2B, DND1, DNER, DNHD1, DNLZ, DNM1, DNM1L, DNM2, DNM3, DNMBP, DNMT1, DNMT3A, DNMT3B, DNMT3L, DNPEP, DNPH1, DNTTIP1, DNTTIP2, DOC2A, DOC2B, DOCK1, DOCK10,
DOCK11, DOCK2, DOCK3, DOCK4, DOCK5, DOCK6, DOCK7, DOCK8, DOCK9, DOHH, DOK1, DOK3, DOK4, DOK5, DOK6, DOK7, DOLK, DOLPP1, DONSON, DOP1A, DOP1B, DORIP1, DOT1L, DPAGT1, DPCD,
DPEP1, DPEP2, DPEP3, DPF1, DPF2, DPF3, DPH1, DPH2, DPH3, DPH5, DPH6, DPH7, DPM1, DPM2, DPM3, DPP10, DPP3, DPP4, DPP6, DPP7, DPP8, DPP9, DPPA2, DPPA4, DPPA5,
DPY19L1, DPY19L2, DPY19L3, DPY19L4, DPY30, DPYD, DPYS, DPYSL2, DPYSL3, DPYSL4, DPYSL5, DQX1, DR1, DRAM1, DRAM2, DRAP1, DRAXIN, DRC1, DRC10, DRC11, DRC12, DRC2, DRC3, DRC4, DRC5,
DRC8, DRC9, DRD1, DRD2, DRD3, DRD4, DRD5, DRG1, DRG2, DRGX, DROSHA, DSC2, DSC3, DSCAM, DSCAML1, DSCC1, DSCR4, DSCR8, DSE, DSEL, DSG2, DSG3, DSN1, DSP, DST,
DSTN, DSTYK, DTD1, DTD2, DTHD1, DTL, DTNA, DTNB, DTNBP1, DTWD1, DTWD2, DTX1, DTX2, DTX3, DTX3L, DTX4, DTYMK, DUOX1, DUOX2, DUOXA1, DUOXA2, DUS1L, DUS2, DUS3L, DUS4L,
DUSP1, DUSP10, DUSP11, DUSP12, DUSP13B, DUSP14, DUSP15, DUSP16, DUSP18, DUSP19, DUSP2, DUSP21, DUSP22, DUSP23, DUSP26, DUSP28, DUSP3, DUSP4, DUSP5, DUSP6, DUSP7, DUSP8, DUSP9, DUT, DVL1,
DVL2, DVL3, DXO, DYDC1, DYDC2, DYM, DYNC1H1, DYNC1I1, DYNC1I2, DYNC1LI1, DYNC1LI2, DYNC2H1, DYNC2I1, DYNC2I2, DYNC2LI1, DYNLL1, DYNLL2, DYNLRB1, DYNLRB2, DYNLT1, DYNLT2, DYNLT2B, DYNLT3, DYNLT4, DYNLT5,
DYRK1A, DYRK1B, DYRK2, DYRK3, DYRK4, DYSF, DZANK1, DZIP1, DZIP1L, DZIP3, E2F1, E2F2, E2F3, E2F4, E2F5, E2F6, E2F7, E2F8, E4F1, EAF1, EAF2, EAPP, EARS2, EBAG9, EBF1,
EBF2, EBF3, EBF4, EBI3, EBLN2, EBNA1BP2, EBP, EBPL, ECD, ECE1, ECE2, ECEL1, ECH1, ECHDC1, ECHDC2, ECHDC3, ECHS1, ECI1, ECI2, ECM1, ECPAS, ECRG4, ECSCR, ECSIT, ECT2,
ECT2L, EDA, EDA2R, EDAR, EDARADD, EDC3, EDC4, EDDM13, EDEM1, EDEM2, EDEM3, EDF1, EDIL3, EDN1, EDN2, EDNRB, EDRF1, EEA1, EED, EEF1A1, EEF1A2, EEF1AKMT1, EEF1AKMT2, EEF1AKMT3, EEF1AKMT4,
EEF1AKMT4-ECE2, EEF1B2, EEF1D, EEF1E1, EEF1E1-BLOC1S5, EEF1G, EEF2, EEF2K, EEF2KMT, EEFSEC, EEIG1, EEIG2, EEPD1, EFCAB10, EFCAB11, EFCAB12, EFCAB13, EFCAB14, EFCAB3, EFCAB5, EFCAB6, EFCAB7, EFCAB8, EFCC1, EFEMP1,
EFEMP2, EFHB, EFHC1, EFHD1, EFHD2, EFL1, EFNA1, EFNA2, EFNA3, EFNA4, EFNA5, EFNB1, EFNB2, EFNB3, EFR3A, EFR3B, EFS, EFTUD2, EGF, EGFL6, EGFL8, EGFLAM, EGFR, EGLN1, EGLN2,
EGLN3, EGR1, EGR2, EGR3, EGR4, EHBP1, EHBP1L1, EHD1, EHD2, EHD3, EHD4, EHF, EHHADH, EHMT1, EHMT2, EI24, EID1, EID2, EID2B, EID3, EIF1, EIF1AD, EIF1AX, EIF1AY, EIF1B,
EIF2A, EIF2AK1, EIF2AK2, EIF2AK3, EIF2AK4, EIF2B1, EIF2B2, EIF2B3, EIF2B4, EIF2B5, EIF2D, EIF2S1, EIF2S2, EIF2S3, EIF3A, EIF3B, EIF3D, EIF3E, EIF3F, EIF3G, EIF3H, EIF3I, EIF3J, EIF3K, EIF3L,
EIF3M, EIF4A1, EIF4A2, EIF4A3, EIF4B, EIF4E, EIF4E1B, EIF4E2, EIF4E3, EIF4EBP1, EIF4EBP2, EIF4EBP3, EIF4ENIF1, EIF4G1, EIF4G2, EIF4G3, EIF4H, EIF5, EIF5A, EIF5A2, EIF5B, EIF6, EIPR1, ELAC1, ELAC2,
ELANE, ELAPOR1, ELAPOR2, ELAVL1, ELAVL2, ELAVL3, ELAVL4, ELF1, ELF2, ELF3, ELF4, ELFN1, ELFN2, ELK1, ELK3, ELK4, ELL, ELL2, ELL3, ELMO1, ELMO2, ELMO3, ELMOD1, ELMOD2, ELMOD3,
ELN, ELOA, ELOA2, ELOB, ELOC, ELOF1, ELOVL1, ELOVL2, ELOVL3, ELOVL4, ELOVL5, ELOVL6, ELOVL7, ELP1, ELP2, ELP3, ELP4, ELP5, ELP6, ELSPBP1, EMB, EMC1, EMC10, EMC2, EMC3,
EMC4, EMC6, EMC7, EMC8, EMC9, EMD, EME1, EME2, EMG1, EMID1, EMILIN2, EMILIN3, EML1, EML2, EML3, EML4, EML5, EML6, EMP1, EMP2, EMP3, EMSY, EMX1, EMX2, EN1,
EN2, ENAH, ENAM, ENC1, ENDOD1, ENDOG, ENDOU, ENDOV, ENG, ENGASE, ENHO, ENKD1, ENKUR, ENO1, ENO2, ENO3, ENO4, ENOPH1, ENOSF1, ENOX1, ENOX2, ENPEP, ENPP1, ENPP2, ENPP3,
ENPP4, ENPP5, ENPP6, ENPP7, ENSA, ENTPD1, ENTPD2, ENTPD3, ENTPD4, ENTPD5, ENTPD6, ENTPD7, ENTPD8, ENTR1, ENTREP1, ENTREP2, ENTREP3, ENY2, EOGT, EOLA1, EOLA2, EOMES, EP300, EP400, EP400P1,
EPAS1, EPB41, EPB41L1, EPB41L2, EPB41L3, EPB41L4A, EPB41L4B, EPB41L5, EPC1, EPC2, EPCAM, EPDR1, EPG5, EPHA1, EPHA10, EPHA2, EPHA3, EPHA4, EPHA5, EPHA6, EPHA7, EPHA8, EPHB1, EPHB2, EPHB3,
EPHB4, EPHB6, EPHX1, EPHX2, EPHX3, EPHX4, EPM2A, EPM2AIP1, EPN1, EPN2, EPN3, EPO, EPOR, EPPK1, EPRS1, EPS15, EPS15L1, EPS8, EPS8L1, EPS8L2, EPS8L3, EPSTI1, EPX, ERAL1, ERAP1,
ERAP2, ERAS, ERBB2, ERBB3, ERBB4, ERBIN, ERC1, ERC2, ERCC1, ERCC2, ERCC3, ERCC4, ERCC5, ERCC6, ERCC6L, ERCC6L2, ERCC8, EREG, ERF, ERFE, ERFL, ERG, ERG28, ERGIC1, ERGIC2,
ERGIC3, ERH, ERI1, ERI2, ERI3, ERICH1, ERICH3, ERICH5, ERICH6, ERICH6B, ERLEC1, ERLIN1, ERLIN2, ERMAP, ERMARD, ERMN, ERMP1, ERN1, ERN2, ERO1A, ERO1B, ERP27, ERP29, ERP44, ERRFI1,
ERV3-1, ERVK3-1, ERVMER34-1, ERVV-2, ERVW-1, ESAM, ESCO1, ESCO2, ESD, ESF1, ESPL1, ESPN, ESPNL, ESR1, ESR2, ESRP1, ESRP2, ESRRA, ESRRG, ESS2, ESX1, ESYT1, ESYT2, ESYT3, ETAA1,
ETF1, ETFA, ETFB, ETFBKMT, ETFDH, ETFRF1, ETHE1, ETNK1, ETNK2, ETNPPL, ETS1, ETS2, ETV1, ETV2, ETV3, ETV4, ETV5, ETV6, ETV7, EVA1A, EVA1B, EVA1C, EVC, EVC2, EVI2A,
EVI2B, EVI5, EVI5L, EVL, EVPLL, EVX1, EVX2, EWSR1, EXD1, EXD2, EXD3, EXO1, EXO5, EXOC1, EXOC1L, EXOC2, EXOC3, EXOC3L1, EXOC3L2, EXOC3L4, EXOC4, EXOC5, EXOC6, EXOC6B, EXOC7,
EXOC8, EXOG, EXOSC1, EXOSC10, EXOSC2, EXOSC3, EXOSC4, EXOSC5, EXOSC6, EXOSC7, EXOSC8, EXOSC9, EXPH5, EXT1, EXT2, EXTL1, EXTL2, EXTL3, EYA1, EYA2, EYA3, EYA4, EYS, EZH1, EZH2,
EZR, F10, F11, F11R, F12, F13A1, F2, F2R, F2RL1, F3, F5, F7, F8, FA2H, FAABTP, FAAH, FAAH2, FAAP100, FAAP20, FAAP24, FABP1, FABP3, FABP4, FABP5, FABP6,
FABP7, FADD, FADS1, FADS2, FADS3, FADS6, FAF1, FAF2, FAH, FAHD1, FAHD2A, FAIM, FAIM2, FAM107A, FAM107B, FAM110A, FAM110B, FAM110C, FAM111A, FAM111B, FAM114A1, FAM114A2, FAM117A, FAM117B, FAM120A,
FAM120A2P, FAM120AOS, FAM120B, FAM120C, FAM124A, FAM131A, FAM131B, FAM131C, FAM133A, FAM133B, FAM135A, FAM135B, FAM13A, FAM13B, FAM13C, FAM149A, FAM149B1, FAM151B, FAM156A, FAM161A, FAM161B, FAM162A, FAM162B, FAM163A, FAM163B,
FAM167A, FAM167B, FAM168A, FAM168B, FAM169A, FAM169BP, FAM171A1, FAM171A2, FAM171B, FAM174A, FAM174B, FAM174C, FAM177A1, FAM177B, FAM178B, FAM181B, FAM182B, FAM184A, FAM184B, FAM185A, FAM186A, FAM186B, FAM187A, FAM193A, FAM193B,
FAM194C, FAM199X, FAM204A, FAM209B, FAM20A, FAM20B, FAM20C, FAM216A, FAM217A, FAM217B, FAM218A, FAM219A, FAM219B, FAM220A, FAM221A, FAM221B, FAM222A, FAM222B, FAM227A, FAM227B, FAM228A, FAM228B, FAM229A, FAM229B, FAM234A,
FAM234B, FAM237A, FAM237B, FAM240B, FAM241A, FAM241B, FAM24B, FAM32A, FAM3A, FAM3B, FAM3C, FAM43A, FAM43B, FAM47E, FAM50A, FAM50B, FAM53A, FAM53B, FAM53C, FAM76A, FAM76B, FAM78A, FAM78B, FAM81A, FAM81B,
FAM86B1, FAM86C1P, FAM89A, FAM89B, FAM8A1, FAM91A1, FAM9A, FAM9B, FAM9C, FAN1, FANCA, FANCB, FANCC, FANCD2, FANCD2OS, FANCE, FANCF, FANCG, FANCI, FANCL, FANCM, FANK1, FAP, FAR1, FAR2,
FARP1, FARP2, FARS2, FARSA, FARSB, FAS, FASN, FASTK, FASTKD1, FASTKD2, FASTKD3, FASTKD4, FASTKD5, FAT1, FAT2, FAT3, FAT4, FATE1, FAU, FAXC, FBF1, FBH1, FBL, FBLIM1, FBLL1,
FBLN1, FBLN2, FBLN5, FBLN7, FBN1, FBN2, FBN3, FBP1, FBRS, FBRSL1, FBXL12, FBXL13, FBXL14, FBXL15, FBXL16, FBXL17, FBXL18, FBXL19, FBXL2, FBXL20, FBXL3, FBXL4, FBXL5, FBXL6, FBXL7,
FBXL8, FBXL9P, FBXO10, FBXO11, FBXO15, FBXO16, FBXO17, FBXO2, FBXO21, FBXO22, FBXO24, FBXO25, FBXO27, FBXO28, FBXO3, FBXO30, FBXO31, FBXO32, FBXO33, FBXO34, FBXO36, FBXO38, FBXO39, FBXO4, FBXO40,
FBXO41, FBXO42, FBXO43, FBXO44, FBXO45, FBXO46, FBXO47, FBXO48, FBXO5, FBXO6, FBXO7, FBXO8, FBXO9, FBXW10B, FBXW11, FBXW12, FBXW2, FBXW4, FBXW5, FBXW7, FBXW8, FBXW9, FCAMR, FCER1G, FCF1,
FCGR1A, FCGR2A, FCGRT, FCHO1, FCHO2, FCHSD1, FCHSD2, FCMR, FCN1, FCN2, FCRL1, FCRL3, FCRL6, FCRLA, FCRLB, FCSK, FDFT1, FDPS, FDX1, FDX2, FDXACB1, FDXR, FECH, FEM1A, FEM1B,
FEM1C, FEN1, FER, FERD3L, FERMT1, FERMT2, FERMT3, FERRY3, FES, FETUB, FEV, FEZ1, FEZ2, FEZF1, FEZF2, FFAR1, FFAR4, FGA, FGD1, FGD2, FGD3, FGD4, FGD5, FGD6, FGF1,
FGF10, FGF11, FGF12, FGF13, FGF14, FGF16, FGF17, FGF18, FGF19, FGF2, FGF20, FGF22, FGF3, FGF4, FGF5, FGF7, FGF9, FGFR1, FGFR1OP2, FGFR2, FGFR3, FGFR4, FGFRL1, FGG, FGGY,
FGL1, FGR, FH, FHAD1, FHDC1, FHIP1A, FHIP1B, FHIP2A, FHIP2B, FHIT, FHL1, FHL2, FHL3, FHL5, FHOD1, FHOD3, FIBCD1, FIBIN, FIBP, FICD, FIG4, FIGLA, FIGN, FIGNL1, FIGNL2,
FILIP1, FILIP1L, FIMP1, FIP1L1, FIRRM, FIS1, FITM2, FIZ1, FJX1, FKBP10, FKBP11, FKBP14, FKBP15, FKBP1A, FKBP1B, FKBP2, FKBP3, FKBP4, FKBP5, FKBP7, FKBP8, FKBP9, FKBPL, FKRP, FKSG49,
FKSG62, FKTN, FLACC1, FLAD1, FLCN, FLI1, FLII, FLNA, FLNB, FLNC, FLOT1, FLOT2, FLRT2, FLRT3, FLT1, FLT3, FLT3LG, FLT4, FLVCR1, FLVCR2, FLYWCH1, FLYWCH2, FMC1, FMN1, FMN2,
FMNL1, FMNL2, FMNL3, FMO2, FMO4, FMO5, FMOD, FMR1, FN1, FN3K, FN3KRP, FNBP1, FNBP1L, FNBP4, FNDC1, FNDC10, FNDC11, FNDC3A, FNDC3B, FNDC4, FNDC5, FNDC7, FNDC8, FNIP1, FNIP2,
FNTA, FNTB, FOCAD, FOLR1, FOLR3, FOS, FOSB, FOSL1, FOSL2, FOXA1, FOXA2, FOXA3, FOXB1, FOXB2, FOXC1, FOXC2, FOXD1, FOXD2, FOXD3, FOXE1, FOXE3, FOXF1, FOXF2, FOXG1, FOXH1,
FOXI1, FOXI2, FOXI3, FOXJ1, FOXJ2, FOXJ3, FOXK1, FOXK2, FOXL1, FOXL2, FOXL2NB, FOXL3, FOXM1, FOXN2, FOXN3, FOXN4, FOXO1, FOXO3, FOXO4, FOXO6, FOXP1, FOXP2, FOXP3, FOXP4, FOXQ1,
FOXR1, FOXR2, FOXRED1, FOXRED2, FOXS1, FPGS, FPGT, FPR1, FRA10AC1, FRAS1, FRAT1, FRAT2, FREM1, FREM2, FREM3, FRG1, FRG2C, FRK, FRMD1, FRMD3, FRMD4A, FRMD4B, FRMD5, FRMD6, FRMD7,
FRMD8, FRMPD1, FRMPD2, FRMPD4, FRRS1, FRRS1L, FRS2, FRS3, FRY, FRYL, FRZB, FSAF1, FSBP, FSCN1, FSCN3, FSD1, FSD1L, FSHB, FSHR, FSIP1, FSIP2, FST, FSTL1, FSTL3, FSTL4,
FSTL5, FTCD, FTCDNL1, FTH1, FTL, FTMT, FTO, FTSJ1, FTSJ3, FUBP1, FUBP3, FUCA1, FUCA2, FUNDC1, FUNDC2, FUOM, FURIN, FUS, FUT2, FUT3, FUT4, FUT6, FUT7, FUT8, FUT9,
FUZ, FXN, FXR1, FXR2, FXYD1, FXYD3, FXYD4, FXYD5, FXYD6, FXYD7, FYB1, FYB2, FYCO1, FYN, FYRD1, FYTTD1, FZD1, FZD10, FZD2, FZD3, FZD4, FZD5, FZD6, FZD7, FZD8,
FZD9, FZR1, G0S2, G2E3, G3BP1, G3BP2, G6PC3, G6PD, GAA, GAB1, GAB2, GAB3, GAB4, GABARAP, GABARAPL1, GABARAPL2, GABBR1, GABBR2, GABPA, GABPB1, GABPB2, GABRA1, GABRA2, GABRA3, GABRA5,
GABRA6, GABRB1, GABRB2, GABRB3, GABRD, GABRE, GABRG1, GABRG2, GABRG3, GABRP, GABRQ, GABRR2, GAD1, GAD2, GADD45A, GADD45B, GADD45G, GADD45GIP1, GADL1, GAFA3, GAK, GAL, GAL3ST1, GAL3ST2, GAL3ST3,
GAL3ST4, GALC, GALE, GALK1, GALK2, GALM, GALNS, GALNT1, GALNT10, GALNT11, GALNT12, GALNT13, GALNT14, GALNT16, GALNT17, GALNT18, GALNT2, GALNT3, GALNT4, GALNT6, GALNT7, GALNT8, GALNT9, GALNTL5, GALNTL6,
GALR1, GALR2, GALT, GAMT, GAN, GANAB, GANC, GAP43, GAPDH, GAPDHS, GAPVD1, GAR1, GAREM1, GAREM2, GARIN1A, GARIN1B, GARIN2, GARIN4, GARIN5A, GARIN6, GARNL3, GARRE1, GARS1, GART, GAS1,
GAS2, GAS2L1, GAS2L2, GAS2L3, GAS6, GAS7, GASK1A, GATA1, GATA2, GATA3, GATA4, GATA5, GATA6, GATAD1, GATAD2A, GATAD2B, GATB, GATC, GATD1, GATM, GBA1, GBA2, GBE1, GBF1, GBGT1,
GBP1, GBP2, GBP4, GBP5, GBP6, GBX1, GBX2, GC, GCA, GCAT, GCC1, GCC2, GCDH, GCFC2, GCGR, GCH1, GCHFR, GCK, GCKR, GCLC, GCLM, GCM1, GCM2, GCN1, GCNA,
GCNT1, GCNT2, GCNT3, GCSAM, GCSAML, GCSH, GDAP1, GDAP1L1, GDAP2, GDE1, GDF1, GDF10, GDF11, GDF15, GDF3, GDF5, GDF6, GDF7, GDF9, GDI1, GDI2, GDNF, GDPD1, GDPD2, GDPD3,
GDPD5, GDPGP1, GEM, GEMIN2, GEMIN4, GEMIN5, GEMIN6, GEMIN7, GEMIN8, GEN1, GET1, GET3, GET4, GFAP, GFER, GFI1, GFI1B, GFM1, GFM2, GFOD1, GFOD2, GFPT1, GFPT2, GFRA1, GFRA2,
GFRA3, GFRA4, GFUS, GFY, GGA1, GGA2, GGA3, GGACT, GGCT, GGCX, GGH, GGN, GGNBP2, GGPS1, GGT1, GGT6, GGT7, GH2, GHDC, GHITM, GHR, GHRHR, GHSR, GID4, GID8,
GIGYF1, GIGYF2, GIMAP2, GIMAP4, GIMAP5, GIMAP7, GIN1, GINM1, GINS1, GINS2, GINS3, GINS4, GIPC1, GIPC2, GIPC3, GIPR, GIT1, GIT2, GJA1, GJA3, GJA4, GJA5, GJB1, GJB2, GJB3,
GJB4, GJB5, GJB6, GJC1, GJC2, GJC3, GJD2, GJD3, GJD4, GJE1, GK, GK2, GK5, GKAP1, GLA, GLB1, GLB1L, GLB1L2, GLB1L3, GLCCI1, GLCE, GLDC, GLDN, GLE1, GLG1,
GLI1, GLI2, GLI3, GLI4, GLIPR1, GLIPR1L1, GLIPR1L2, GLIPR2, GLIS1, GLIS2, GLIS3, GLMN, GLMP, GLO1, GLOD4, GLP1R, GLRA1, GLRA2, GLRA3, GLRB, GLRX2, GLRX3, GLRX5, GLS, GLS2,
GLT1D1, GLT8D1, GLT8D2, GLTP, GLTPD2, GLUD1, GLUD2, GLUL, GLYAT, GLYATL1, GLYATL2, GLYATL3, GLYCTK, GLYR1, GM2A, GMCL1, GMDS, GMEB1, GMEB2, GMFB, GMFG, GMIP, GML, GMNC, GMNN,
GMPPA, GMPPB, GMPR, GMPR2, GMPS, GNA11, GNA12, GNA13, GNA14, GNA15, GNAI1, GNAI2, GNAI3, GNAL, GNAO1, GNAQ, GNAS, GNAT1, GNAT2, GNAT3, GNAZ, GNB1, GNB1L, GNB2, GNB3,
GNB4, GNB5, GNE, GNG10, GNG11, GNG12, GNG2, GNG3, GNG4, GNG5, GNG7, GNG8, GNGT2, GNL1, GNL2, GNL3, GNL3L, GNLY, GNMT, GNPAT, GNPDA1, GNPDA2, GNPNAT1, GNPTAB, GNPTG,
GNRH2, GNS, GOLGA1, GOLGA2, GOLGA3, GOLGA4, GOLGA5, GOLGA6A, GOLGA7, GOLGA7B, GOLGA8A, GOLGA8B, GOLGB1, GOLIM4, GOLM1, GOLM2, GOLPH3, GOLPH3L, GOLT1A, GOLT1B, GON4L, GON7, GOPC, GORAB, GORASP1,
GORASP2, GOSR1, GOSR2, GOT1, GOT1L1, GOT2, GP1BB, GP2, GP5, GPAA1, GPALPP1, GPAM, GPANK1, GPAT3, GPAT4, GPATCH1, GPATCH11, GPATCH2, GPATCH2L, GPATCH3, GPATCH4, GPATCH8, GPBAR1, GPBP1, GPBP1L1,
GPC1, GPC2, GPC3, GPC4, GPC5, GPC6, GPCPD1, GPD1, GPD1L, GPD2, GPER1, GPHA2, GPHN, GPHRA, GPHRB, GPI, GPIHBP1, GPKOW, GPLD1, GPM6A, GPM6B, GPN1, GPN2, GPN3, GPNMB,
GPR101, GPR107, GPR108, GPR12, GPR132, GPR135, GPR137, GPR137B, GPR137C, GPR139, GPR141, GPR143, GPR146, GPR148, GPR149, GPR15, GPR150, GPR153, GPR155, GPR156, GPR157, GPR158, GPR160, GPR161, GPR162,
GPR173, GPR176, GPR180, GPR183, GPR19, GPR21, GPR22, GPR26, GPR27, GPR3, GPR33, GPR35, GPR37, GPR37L1, GPR39, GPR4, GPR45, GPR50, GPR6, GPR61, GPR62, GPR63, GPR75, GPR78, GPR83,
GPR85, GPRASP1, GPRASP2, GPRASP3, GPRC5A, GPRC5B, GPRC5C, GPRIN1, GPRIN2, GPRIN3, GPS1, GPS2, GPSM1, GPSM2, GPSM3, GPT, GPT2, GPX1, GPX2, GPX3, GPX4, GPX7, GPX8, GRAMD1A, GRAMD1B,
GRAMD1C, GRAMD2A, GRAMD2B, GRAMD4, GRB10, GRB14, GRB2, GRB7, GREB1, GREB1L, GREM1, GREM2, GRHL1, GRHL2, GRHL3, GRHPR, GRIA1, GRIA2, GRIA3, GRIA4, GRID1, GRID2, GRID2IP, GRIFIN, GRIK1,
GRIK2, GRIK3, GRIK4, GRIK5, GRIN1, GRIN2A, GRIN2B, GRIN2C, GRIN2D, GRIN3A, GRIN3B, GRINA, GRIP1, GRIP2, GRIPAP1, GRK1, GRK2, GRK3, GRK4, GRK5, GRK6, GRK7, GRM1, GRM2, GRM3,
GRM4, GRM5, GRM6, GRM7, GRM8, GRN, GRP, GRPEL1, GRPEL2, GRPR, GRSF1, GRTP1, GRWD1, GSAP, GSC, GSC2, GSDMA, GSDMB, GSDMC, GSDMD, GSDME, GSE1, GSG1L, GSK3A, GSK3B,
GSKIP, GSN, GSPT1, GSPT2, GSR, GSS, GSTA3, GSTA4, GSTA5, GSTCD, GSTK1, GSTM1, GSTM2, GSTM3, GSTM4, GSTM5, GSTO1, GSTO2, GSTP1, GSTZ1, GSX1, GSX2, GTF2A1, GTF2A1L, GTF2A2,
GTF2B, GTF2E1, GTF2E2, GTF2F1, GTF2F2, GTF2H1, GTF2H3, GTF2H4, GTF2H5, GTF2I, GTF2IRD1, GTF2IRD2B, GTF3A, GTF3C1, GTF3C2, GTF3C3, GTF3C4, GTF3C5, GTF3C6, GTPBP1, GTPBP10, GTPBP2, GTPBP3, GTPBP4, GTPBP6,
GTPBP8, GTSE1, GTSF1, GTSF1L, GUCA2A, GUCD1, GUCY1A1, GUCY1A2, GUCY1B1, GUCY2D, GUCY2F, GUF1, GUK1, GULP1, GUSB, GVQW3, GXYLT1, GXYLT2, GYG1, GYG2, GYPC, GYS1, GYS2, GZF1, GZMH,
GZMK, GZMM, H1-0, H1-1, H1-10, H1-2, H1-3, H1-4, H1-5, H1-8, H2AC11, H2AC12, H2AC14, H2AC18, H2AC20, H2AC21, H2AC25, H2AC4, H2AC6, H2AC7, H2AJ, H2AP, H2AX, H2AZ1, H2AZ2,
H2BC11, H2BC12, H2BC13, H2BC14, H2BC15, H2BC17, H2BC18, H2BC21, H2BC26, H2BC3, H2BC4, H2BC5, H2BC9, H2BW1, H3-3A, H3-4, H3-5, H3C1, H4C1, H6PD, HAAO, HABP2, HABP4, HACD1, HACD2,
HACD3, HACD4, HACE1, HACL1, HACL2, HADH, HADHA, HADHB, HAGH, HAGHL, HAMP, HAND1, HAND2, HAO1, HAO2, HAP1, HAPLN1, HAPLN3, HAPLN4, HAPSTR1, HARBI1, HARS1, HARS2, HAS1, HAS2,
HAS3, HASPIN, HAT1, HAUS1, HAUS2, HAUS3, HAUS4, HAUS5, HAUS6, HAUS7, HAUS8, HAVCR1, HAVCR2, HAX1, HBB, HBD, HBE1, HBEGF, HBG1, HBG2, HBM, HBP1, HBQ1, HBS1L, HCCS,
HCFC1, HCFC1R1, HCFC2, HCK, HCLS1, HCN1, HCN2, HCN3, HCN4, HCRTR1, HCST, HDAC1, HDAC10, HDAC11, HDAC2, HDAC3, HDAC4, HDAC5, HDAC6, HDAC7, HDAC8, HDAC9, HDC, HDDC2, HDDC3,
HDGF, HDGFL1, HDGFL2, HDGFL3, HDHD2, HDHD3, HDHD5, HDIP1, HDLBP, HDX, HEATR1, HEATR3, HEATR4, HEATR5A, HEATR5B, HEATR6, HEBP1, HEBP2, HECA, HECTD1, HECTD2, HECTD3, HECTD4, HECW1, HECW2,
HEG1, HELB, HELLS, HELQ, HELT, HELZ, HELZ2, HEMK1, HEMK2, HENMT1, HEPACAM2, HEPH, HERC1, HERC2, HERC3, HERC4, HERC5, HERC6, HERPUD1, HERPUD2, HES1, HES2, HES3, HES4, HES5,
HES6, HES7, HESX1, HEXA, HEXB, HEXD, HEXIM1, HEXIM2, HEY1, HEY2, HEYL, HFE, HFM1, HGF, HGFAC, HGH1, HGS, HGSNAT, HHAT, HHEX, HHIP, HHIPL1, HHIPL2, HIBADH, HIBCH,
HIC1, HID1, HIF1A, HIF1AN, HIF3A, HIGD1A, HIGD1C, HIGD2A, HIGD2B, HIKESHI, HILPDA, HINFP, HINT1, HINT2, HINT3, HIP1, HIP1R, HIPK1, HIPK2, HIPK3, HIRA, HIRIP3, HIVEP1, HIVEP2, HIVEP3,
HJURP, HJV, HK1, HK2, HK3, HKDC1, HLA-A, HLA-B, HLA-C, HLA-DMA, HLA-DMB, HLA-DOA, HLA-DQA2, HLA-DQB2, HLA-DRA, HLCS, HLF, HLTF, HLX, HM13, HMBOX1, HMBS, HMCES, HMCN1, HMCN2,
HMG20A, HMG20B, HMGA1, HMGA2, HMGB1, HMGB2, HMGB3, HMGB4, HMGCL, HMGCLL1, HMGCR, HMGCS1, HMGCS2, HMGN1, HMGN2, HMGN3, HMGN4, HMGN5, HMGXB3, HMGXB4, HMHB1, HMMR, HMOX1, HMOX2, HMSD,
HMX1, HMX2, HMX3, HNF1A, HNF1B, HNF4A, HNF4G, HNMT, HNRNPA0, HNRNPA1, HNRNPA2B1, HNRNPA3, HNRNPAB, HNRNPC, HNRNPD, HNRNPDL, HNRNPF, HNRNPH1, HNRNPH2, HNRNPH3, HNRNPK, HNRNPL, HNRNPLL, HNRNPM, HNRNPR,
HNRNPU, HNRNPUL1, HNRNPUL2, HNRNPUL2-BSCL2, HOATZ, HOGA1, HOMER1, HOMER2, HOMER3, HOMEZ, HOOK1, HOOK2, HOOK3, HOPX, HORMAD1, HORMAD2, HOXA1, HOXA10, HOXA11, HOXA13, HOXA2, HOXA3, HOXA4, HOXA5, HOXA6,
HOXA7, HOXA9, HOXB1, HOXB13, HOXB2, HOXB3, HOXB4, HOXB5, HOXB6, HOXB7, HOXB8, HOXB9, HOXC10, HOXC12, HOXC13, HOXC4, HOXC5, HOXC6, HOXC8, HOXC9, HOXD1, HOXD10, HOXD11, HOXD12, HOXD13,
HOXD3, HOXD4, HOXD8, HOXD9, HP, HP1BP3, HPCA, HPCAL1, HPCAL4, HPD, HPDL, HPF1, HPGD, HPN, HPRT1, HPS1, HPS3, HPS4, HPS5, HPS6, HPSE, HPSE2, HPX, HR, HRAS,
HRG, HRH1, HRH2, HRH3, HRK, HRNR, HROB, HS1BP3, HS2ST1, HS3ST1, HS3ST2, HS3ST3A1, HS3ST3B1, HS3ST4, HS3ST5, HS6ST1, HS6ST2, HS6ST3, HSBP1, HSBP1L1, HSCB, HSD11B1L, HSD11B2, HSD17B1, HSD17B10,
HSD17B11, HSD17B12, HSD17B13, HSD17B14, HSD17B2, HSD17B3, HSD17B4, HSD17B6, HSD17B7, HSD17B8, HSD3B7, HSDL1, HSDL2, HSF1, HSF2, HSF2BP, HSF4, HSF5, HSH2D, HSP90AA1, HSP90AB1, HSP90B1, HSPA12A, HSPA12B, HSPA13,
HSPA14, HSPA1A, HSPA1B, HSPA1L, HSPA2, HSPA4, HSPA4L, HSPA5, HSPA6, HSPA8, HSPA9, HSPB1, HSPB2, HSPB2-C11orf52, HSPB3, HSPB6, HSPB8, HSPB9, HSPBAP1, HSPBP1, HSPD1, HSPE1, HSPE1-MOB4, HSPG2, HSPH1,
HTATIP2, HTATSF1, HTD2, HTN1, HTN3, HTR1A, HTR1B, HTR1D, HTR1E, HTR1F, HTR2B, HTR2C, HTR3A, HTR3B, HTR3D, HTR3E, HTR4, HTR5A, HTR6, HTR7, HTRA1, HTRA2, HTRA3, HTRA4, HTT,
HUNK, HUS1, HUS1B, HUWE1, HVCN1, HYAL1, HYAL2, HYAL3, HYAL4, HYCC1, HYCC2, HYDIN, HYI, HYKK, HYLS1, HYOU1, HYPK, IAH1, IARS1, IARS2, IBA57, IBTK, ICA1, ICA1L, ICAM1,
ICAM2, ICAM3, ICAM4, ICAM5, ICE1, ICE2, ICMT, ID1, ID2, ID3, ID4, IDE, IDH1, IDH2, IDH3A, IDH3B, IDH3G, IDI1, IDNK, IDO1, IDO2, IDS, IDUA, IER2, IER3,
IER3IP1, IER5, IER5L, IFFO1, IFFO2, IFI16, IFI27, IFI27L1, IFI27L2, IFI30, IFI35, IFI44, IFI44L, IFI6, IFIH1, IFIT2, IFIT3, IFIT5, IFITM1, IFITM10, IFITM2, IFITM3, IFITM5, IFNA21, IFNA5,
IFNAR1, IFNAR2, IFNGR1, IFNGR2, IFNK, IFNL3, IFNLR1, IFNW1, IFRD1, IFRD2, IFT122, IFT140, IFT172, IFT20, IFT22, IFT25, IFT27, IFT38, IFT43, IFT46, IFT52, IFT54, IFT56, IFT57, IFT70A,
IFT70B, IFT74, IFT80, IFT81, IFT88, IFTAP, IGBP1, IGDCC3, IGDCC4, IGF1, IGF1R, IGF2, IGF2BP1, IGF2BP2, IGF2BP3, IGF2R, IGFBP2, IGFBP3, IGFBP4, IGFBP5, IGFBP6, IGFBP7, IGFBPL1, IGFL1, IGFL4,
IGFLR1, IGFN1, IGHMBP2, IGHV1-2, IGHV1-46, IGHV1-58, IGHV2-5, IGHV3-15, IGHV3-38, IGHV3-7, IGHV4-30-2, IGKC, IGKV1OR2-108, IGKV2D-24, IGKV2D-40, IGKV6D-41, IGLC1, IGLJ1, IGLL1, IGLON5, IGLV1-47, IGLV1-51, IGLV10-54, IGLV11-55, IGLV2-18,
IGLV2-23, IGLV2-33, IGLV2-8, IGLV3-1, IGLV3-10, IGLV3-12, IGLV3-16, IGLV3-19, IGLV3-21, IGLV4-69, IGLV5-37, IGLV5-52, IGLV6-57, IGLV7-43, IGLV9-49, IGSF1, IGSF10, IGSF11, IGSF21, IGSF22, IGSF23, IGSF3, IGSF5, IGSF6, IGSF8,
IGSF9, IGSF9B, IHH, IHO1, IK, IKBIP, IKBKB, IKBKE, IKBKG, IKZF1, IKZF2, IKZF3, IKZF4, IKZF5, IL10, IL10RA, IL10RB, IL11, IL11RA, IL12A, IL12B, IL12RB1, IL12RB2, IL13, IL13RA1,
IL15, IL15RA, IL16, IL17B, IL17C, IL17D, IL17F, IL17RA, IL17RB, IL17RC, IL17RD, IL17RE, IL17REL, IL18, IL18R1, IL19, IL1A, IL1B, IL1R1, IL1R2, IL1RAP, IL1RAPL1, IL1RAPL2, IL20, IL20RA,
IL20RB, IL22, IL23A, IL23R, IL27, IL27RA, IL2RA, IL2RB, IL32, IL34, IL36R, IL36RN, IL38, IL4, IL40, IL4I1, IL4R, IL5, IL5RA, IL6, IL6R, IL6ST, IL7, IL7R, ILDR1,
ILDR2, ILF2, ILF3, ILK, ILKAP, ILRUN, IMMP1L, IMMP2L, IMMT, IMP3, IMP4, IMPA1, IMPA2, IMPACT, IMPDH1, IMPDH2, IMPG1, INA, INAFM1, INAFM2, INAVA, INCA1, INCENP, INF2, ING1,
ING2, ING3, ING4, ING5, INHA, INHBA, INHBB, INHBE, INIP, INKA1, INKA2, INMT-MINDY4, INO80, INO80B, INO80B-WBP1, INO80C, INO80D, INO80E, INPP1, INPP4A, INPP4B, INPP5A, INPP5B, INPP5D, INPP5E,
INPP5F, INPP5J, INPP5K, INPPL1, INS, INSC, INSIG1, INSIG2, INSL3, INSL6, INSM1, INSM2, INSR, INSRR, INSYN1, INSYN2A, INSYN2B, INTS1, INTS10, INTS11, INTS12, INTS13, INTS14, INTS15, INTS2,
INTS3, INTS4, INTS5, INTS6, INTS6L, INTS7, INTS8, INTS9, INTU, INVS, IP6K1, IP6K2, IPCEF1, IPMK, IPO11, IPO13, IPO4, IPO5, IPO7, IPO8, IPO9, IPPK, IQANK1, IQCB1, IQCC,
IQCE, IQCF1, IQCF2, IQCF3, IQCF5, IQCH, IQCJ, IQCJ-SCHIP1, IQCK, IQCN, IQGAP1, IQGAP2, IQGAP3, IQSEC1, IQSEC2, IQSEC3, IQUB, IRAG1, IRAG2, IRAK1, IRAK1BP1, IRAK2, IRAK3, IRAK4, IREB2,
IRF1, IRF2, IRF2BP1, IRF2BP2, IRF2BPL, IRF3, IRF4, IRF5, IRF6, IRF7, IRF8, IRF9, IRGM, IRGQ, IRS1, IRS2, IRS4, IRX1, IRX2, IRX2-DT, IRX3, IRX4, IRX5, IRX6, ISCA1,
ISCA2, ISCU, ISG15, ISG20, ISG20L2, ISL1, ISL2, ISLR2, ISM1, ISM2, ISOC1, IST1, ISY1, ISYNA1, ITCH, ITFG1, ITFG2, ITGA1, ITGA10, ITGA11, ITGA2, ITGA2B, ITGA3, ITGA4, ITGA5
